# skeletal muscle satellite cell differentiation (GO:0014816)

Organism: Mus musculus
Source: miEAA, GO Annotations indirect mature

microRNAs (15):
mmu-miR-1192, mmu-miR-124-3p, mmu-miR-141-3p, mmu-miR-145a-5p, mmu-miR-149-5p, mmu-miR-1894-5p, mmu-miR-24-3p, mmu-miR-26a-5p, mmu-miR-301b-3p, mmu-miR-3090-3p, mmu-miR-3473c, mmu-miR-425-5p, mmu-miR-495-3p, mmu-miR-509-5p, mmu-miR-9-5p
